GO term: response to lipopolysaccharide
Species: Canis lupus familiaris
Database: Gene Ontology annotations
Description: Any process that results in a change in state or activity of an organism (in terms of movement, secretion, enzyme production, gene expression, etc.) as a result of a lipopolysaccharide stimulus; lipopolysaccharide is a major component of the cell wall of gram-negative bacteria.
Identifier: GO:0032496
Synonyms: response to LPS
Parent terms: is a response to molecule of bacterial origin; is a response to lipid; is a response to oxygen-containing compound
Child terms with annotated genes: detection of lipopolysaccharide (3); cellular response to lipopolysaccharide (85)
Aspect: biological process
Evidence codes: IBA biological aspect of ancestor; IEA electronic annotation

Genes annotated directly (5):
- PALM3 (paralemmin 3): involved in, IBA; IEA
- NOS1 (nitric oxide synthase 1): involved in, IBA
- NOS2 (nitric oxide synthase 2): involved in, IBA; IEA
- LOC119881359 (nuclear pore-associated protein 1-like): involved in, IBA; IEA
- NOS3 (nitric oxide synthase 3): involved in, IBA

Genes annotated directly: involved in, IEA (32):
- CD6 (CD6 molecule)
- PELI1 (pellino E3 ubiquitin protein ligase 1)
- OTUD5 (OTU deubiquitinase 5)
- FER (FER tyrosine kinase)
- LBP (lipopolysaccharide binding protein)
- IL12A (interleukin 12A)
- TAB2 (TGF-beta activated kinase 1 (MAP3K7) binding protein 2)
- IRAK1 (interleukin 1 receptor associated kinase 1)
- E2F1 (E2F transcription factor 1)
- BCL10 (BCL10 immune signaling adaptor)
- NQO1 (NAD(P)H quinone dehydrogenase 1)
- NFKBIZ (NFKB inhibitor zeta)
- IL23R (interleukin 23 receptor)
- TNF (tumor necrosis factor)
- HMGB2 (high mobility group box 2)
- TRIB1 (tribbles pseudokinase 1)
- CEBPB (CCAAT enhancer binding protein beta)
- TNFRSF11A (TNF receptor superfamily member 11a)
- MAPKAPK2 (MAPK activated protein kinase 2)
- IL1B (interleukin 1 beta)
- SNCA (synuclein alpha)
- MAPKAPK3 (MAPK activated protein kinase 3)
- S100A14 (S100 calcium binding protein A14)
- CASP4 (caspase 4, apoptosis-related cysteine peptidase)
- CITED1 (Cbp/p300 interacting transactivator with Glu/Asp rich carboxy-terminal domain 1)
- RPS6KA3 (ribosomal protein S6 kinase A3)
- A0A8I3N5L4
- NOCT (nocturnin)
- CYP27B1 (cytochrome P450 family 27 subfamily B member 1)
- SMAD6 (SMAD family member 6)
- CCR7 (C-C motif chemokine receptor 7)
- S100A9 (S100 calcium binding protein A9)

Further genes annotated to more specific terms (79):
NR4A1 PAF1 SERPINE1 TLR2 RARA ANKRD1 RELA GSK3B PPBP PLAA ZFP36 SELENOS IL36G A0A8I3Q0X8 CTSG ACOD1 IL36RN MMP8 MALT1 SBNO2 IRAK2 CD14 JAK2 TNIP2 TRIM41
NOD2 TNIP1 NFKB1 SHPK PLSCR4 DAB2IP NFKBIB CD80 PPM1E CTR9 CD200 PLSCR3 PYCARD LY96 CCL28 GFI1 ABCA1 XBP1 IL1A TRAF6 TLR4 TLR1 PDCD1LG2 WNT5A LOC106557449
CXCL8 BPI PDCD4 MIR433 TNFRSF1B NR1D1 CACTIN CD274 CX3CR1 IL18 NR1H4 IL38 CXCL13 HAVCR2 CD180 CASP7 AKAP8 SPI1 CCR5 PLCG2 NUGGC CD86 MIR224 GSK3A TNIP3
NFKBIL1 CXCL10 MIR342 IL36B
